Organism: Homo sapiens
Source: miEAA, miRPathDB KEGG mature

microRNAs (48):
- hsa-miR-892b
- hsa-miR-124-3p
- hsa-miR-17-5p
- hsa-miR-668-3p
- hsa-miR-29a-3p
- hsa-miR-451a
- hsa-miR-30a-5p
- hsa-miR-132-3p
- hsa-miR-199a-5p
- hsa-miR-922
- hsa-miR-193a-3p
- hsa-miR-497-5p
- hsa-miR-9-3p
- hsa-miR-125b-5p
- hsa-miR-15a-5p
- hsa-miR-181a-5p
- hsa-miR-4524b-5p
- hsa-miR-4709-5p
- hsa-miR-7-5p
- hsa-miR-34a-5p
- hsa-miR-148a-3p
- hsa-miR-223-3p
- hsa-miR-4524a-5p
- hsa-miR-625-3p
- hsa-miR-29c-3p
- hsa-miR-146b-5p
- hsa-miR-2861
- hsa-miR-125a-5p
- hsa-miR-15b-5p
- hsa-miR-29b-3p
- hsa-miR-126-3p
- hsa-miR-29b-1-5p
- hsa-miR-422a
- hsa-miR-138-5p
- hsa-miR-184
- hsa-miR-503-5p
- hsa-miR-203a-3p
- hsa-miR-30d-5p
- hsa-miR-106a-5p
- hsa-miR-448
- hsa-miR-19a-3p
- hsa-miR-155-5p
- hsa-miR-143-3p
- hsa-miR-494-3p
- hsa-miR-196b-5p
- hsa-miR-21-5p
- hsa-miR-146a-5p
- hsa-miR-708-5p

microRNA set: Toxoplasmosis
